Organism: Homo sapiens
Source: Enrichr library Elsevier Pathway Collection
Set type: genes taking part in a curated pathway
Resource: http://www.transgene.ru/disease-pathways/

Genes (33):
- CTLA4 (cytotoxic T-lymphocyte associated protein 4)
- FYN (FYN proto-oncogene, Src family tyrosine kinase)
- CD247 (CD247 molecule)
- GRB2 (growth factor receptor bound protein 2)
- MAPK1 (mitogen-activated protein kinase 1)
- MAP3K7 (mitogen-activated protein kinase kinase kinase 7)
- PTPRC (protein tyrosine phosphatase receptor type C)
- MAPK3 (mitogen-activated protein kinase 3)
- CD3D (CD3 delta subunit of T-cell receptor complex)
- MAP2K7 (mitogen-activated protein kinase kinase 7)
- CD4 (CD4 molecule)
- PLCG1 (phospholipase C gamma 1)
- PDCD1 (programmed cell death 1)
- FCER1G (Fc epsilon receptor Ig)
- MAPK9 (mitogen-activated protein kinase 9)
- BCL10 (BCL10 immune signaling adaptor)
- TRA (T cell receptor alpha locus)
- TRB (T cell receptor beta locus)
- PRKCQ (protein kinase C theta)
- CARD11 (caspase recruitment domain family member 11)
- GRAP2 (GRB2 related adaptor protein 2)
- MAP2K2 (mitogen-activated protein kinase kinase 2)
- MAP2K1 (mitogen-activated protein kinase kinase 1)
- SOS1 (SOS Ras/Rac guanine nucleotide exchange factor 1)
- CD3G (CD3 gamma subunit of T-cell receptor complex)
- TRAF6 (TNF receptor associated factor 6)
- PTPN6 (protein tyrosine phosphatase non-receptor type 6)
- LAT (linker for activation of T cells)
- CD3E (CD3 epsilon subunit of T-cell receptor complex)
- RAF1 (Raf-1 proto-oncogene, serine/threonine kinase)
- LCK (LCK proto-oncogene, Src family tyrosine kinase)
- MALT1 (MALT1 paracaspase)
- ZAP70 (zeta chain of T cell receptor associated protein kinase 70)

Set: T-Cell Receptor -> AP-1 Signaling
